spondylocostal dysostosis 1
Caenorhabditis elegans, Alliance of Genome Resources disease annotations

A spondylocostal dysostosis that has material basis in homozygous or compound heterozygous mutation in the DLL3 gene on chromosome 19q13.2.

Identifier: DOID:0112365
Synonyms: autosomal recessive spondylocostal dysostosis 1; costovertebral dysplasia; DLL3-related condition; DLL3-related disorder; Jarcho-Levin syndrome; SCDO1
Parent terms: is a syndrome; is a Spondylocostal Dysostosis, Autosomal Recessive; is a Multiple Abnormalities; is a Diaphragmatic Hernia
Evidence codes: IEA electronic annotation

Associated genes (1):
- apx-1 (Anterior pharynx in excess protein 1;Delta-like protein;EGF-like domain-containing protein): implicated via orthology, IEA based on DLL3 (Hsa), Dll3 (Mmu)
